Organism: Mus musculus
Source: miEAA, NPInter precursor

microRNAs (1):
mmu-mir-374b

microRNA set: NONMMUG033160
